# purine ribonucleotide biosynthetic process

Organism: Aspergillus nidulans FGSC A4
Source: Gene Ontology annotations
Aspect: biological process
Evidence codes: IEA electronic annotation

The chemical reactions and pathways resulting in the formation of a purine ribonucleotide, a compound consisting of ribonucleoside (a purine base linked to a ribose sugar) esterified with a phosphate group at either the 3' or 5'-hydroxyl group of the sugar.

Genes annotated directly (2):
- ANIA_04739 (phosphoribosylaminoimidazolesuccinocarboxamide synthase): involved in, IEA
- ade13 (adenylosuccinase ADE13): involved in, IEA

Further genes annotated to more specific terms (39):
- adB (adenylosuccinate synthase)
- ade1 (bifunctional aminoimidazole ribotide synthase/glycinamide ribotide synthase)
- adk1 (adenylate kinase ADK1)
- ANIA_00252 (F1F0 ATP synthase subunit gamma)
- ANIA_00259 (adenylate kinase ADK2)
- ANIA_00495 (formyltetrahydrofolate deformylase)
- ANIA_00943 (F1F0 ATP synthase subunit g)
- ANIA_01523 (F1F0 ATP synthase subunit alpha)
- ANIA_02272 (adenosine kinase)
- ANIA_02315 (F1F0 ATP synthase subunit beta)
- ANIA_03626 (phosphoribosylaminoimidazole carboxylase ADE2)
- ANIA_04464 (purine biosynthesis protein purH)
- ANIA_04927 (ATP synthase subunit H)
- ANIA_06287 (F1F0 ATP synthase subunit 5)
- ANIA_06631 (F1F0 ATP synthase subunit d)
- ANIA_06993 (xanthine phosphoribosyltransferase)
- ANIA_08121 (phosphoribosylformylglycinamidine synthase)
- ANIA_08872 (uncharacterized protein)
- ANIA_09083 (adenine phosphoribosyltransferase APT1)
- ANIA_10032 (F1F0 ATP synthase subunit delta)
- ANIA_10047 (uncharacterized protein)
- ANIA_10188 (guanylate kinase)
- ANIA_10626 (F0F1 ATP synthase subunit alpha)
- ANIA_10753 (phosphoribosylglycinamide formyltransferase)
- ANIA_10837 (amidophosphoribosyltransferase)
- ANIA_11303 (ATP synthase subunit e)
- ANIA_11444 (F1F0 ATP synthase subunit i)
- ANIA_11499 (ATP synthase subunit epsilon family protein)
- ANIA_11543 (ATP19 family protein)
- ANIA_11565 (F1F0 ATP synthase subunit f)
- ANID_20004 (hypothetical protein)
- ANID_20010 (ATP synthase subunit 6)
- ANID_20017 (ATP synthase subunit 9)
- atp4 (F1F0 ATP synthase subunit 4)
- atp8
- atp9
- cyaA
- gua1 (GMP synthase (glutamine-hydrolyzing))
- swoH

Identifier: GO:0009152
Synonyms: purine ribonucleotide anabolism; purine ribonucleotide biosynthesis; purine ribonucleotide formation; purine ribonucleotide synthesis
Parent terms: is a purine nucleotide biosynthetic process; is a purine ribonucleotide metabolic process; is a ribonucleotide biosynthetic process
Child terms with annotated genes: AMP biosynthetic process (4); cAMP biosynthetic process (1); ADP biosynthetic process (2); GMP biosynthetic process (2); GTP biosynthetic process (1); IMP biosynthetic process (11); ATP biosynthetic process (21); GDP biosynthetic process (1); XMP biosynthetic process (1); purine ribonucleotide salvage (4)
